# KIAA0368

Organism: Homo sapiens
Source: miEAA, miRTarBase mature

microRNAs (7):
hsa-miR-320a-3p, hsa-miR-26b-5p, hsa-miR-770-5p, hsa-miR-185-5p, hsa-miR-155-5p, hsa-miR-377-3p, hsa-miR-16-5p
